Organism: Homo sapiens
Source: Enrichr library Elsevier Pathway Collection
Set type: genes taking part in a curated pathway
Resource: http://www.transgene.ru/disease-pathways/

Genes (17):
MAP2K2, KHSRP, MAP2K1, E2F1, CREB1, HNRNPD, CASR, PTH, MAPK3, MAPK1, PLCB1, RAF1, GNAQ, PTK2B, SRC, SP1, PIN1

Set: Hyperparathyroidism, Neonatal Severe
